Gene set: GOBP_INTERNAL_PROTEIN_AMINO_ACID_ACETYLATION
Species: Mus musculus
Database: MSigDB 2026.2.Mm, GO biological process
Description: internal protein amino acid acetylation
Exact source: GO:0006475

Members (17):
- Slc39a13 (solute carrier family 39 (metal ion transporter), member 13)
- Nat8f5 (N-acetyltransferase 8 (GCN5-related) family member 5)
- Kat2b (K(lysine) acetyltransferase 2B)
- Kat7 (K(lysine) acetyltransferase 7)
- Por (cytochrome p450 oxidoreductase)
- Smc5 (structural maintenance of chromosomes 5)
- Bag6 (BCL2-associated athanogene 6)
- Smo (smoothened, frizzled class receptor)
- Nat8 (N-acetyltransferase 8 (GCN5-related))
- Ep300 (E1A binding protein p300)
- Shh (sonic hedgehog signaling molecule)
- Kat2a (K(lysine) acetyltransferase 2A)
- Atat1 (alpha tubulin acetyltransferase 1)
- Nat8f4 (N-acetyltransferase 8 (GCN5-related) family member 4)
- Kif3a (kinesin family member 3A)
- Nat8f2 (N-acetyltransferase 8 (GCN5-related) family member 2)
- Nat8f1 (N-acetyltransferase 8 (GCN5-related) family member 1)
